Organism: Homo sapiens
Source: Enrichr library GO Biological Process 2026
Set type: genes annotated to a Gene Ontology biological process
Resource: http://www.geneontology.org/

Genes (81):
ABL1, ABL2, ACER2, ATM, BECN1, BOK, C9orf72, CENATAC, CHEK2, CHMP6, CISD2, CUL4A, CUL4B, DAPK1, DAPK2, DAPK3, DCAF12, DDB1, DDIT3, DEPP1, DRAM1, DRAM2, EP300, FAF1, FAP,
FBXL2, FURIN, GPR137, GPR137B, HDAC6, HGS, HSPB1, IFI16, ITGB1, ITPR1, KAT8, KEAP1, LAMP3, LRRK2, MAPK15, MAPT, MDM2, MTCL2, NUPR1, ODC1, OSBPL7, PIK3C3, PIK3R2, PIK3R4, PIP4K2A,
PIP4K2B, PIP4K2C, PRKN, PSAP, RAB39B, RAB8A, RARRES2, RBX1, RMC1, RPTOR, SACK1D, SCARB2, SIRT6, SMCR8, SNF8, TMEM9, TPCN2, TRIB3, ULK1, ULK2, ULK3, USP10, USP13, UVRAG, VPS29,
WAC, WDR24, WDR41, WDR91, ZDHHC2, ZDHHC7

Gene list: Regulation of Catabolic Process (GO:0009894)
